anagliptin
Homo sapiens, DrugCentral

Targets (4):
- DPP9 (dipeptidyl peptidase 9): pIC50 7.222; enzyme
- FAP (fibroblast activation protein alpha): pIC50 4.14; enzyme
- DPP4 (dipeptidyl peptidase 4): inhibitor; mechanism of action; pIC50 8.42; enzyme
- DPP8 (dipeptidyl peptidase 8): pIC50 7.167; enzyme
